Set: MP_ABNORMAL_ZINC_LEVEL
Species: Mus musculus
Database: MSigDB 2026.2.Mm, Mammalian Phenotype Ontology
Description: any anomaly in the concentration of zinc in the body
Exact source: MP:0020893

Members (12):
Ap3b1 Ap3b2 Ap3d1 Atp7b Cttnbp2 Slc30a3 Slc30a4 Slc30a7 Slc35e1 Slc39a14 Slc39a5 Slc39a8
